Gene set: Tetanus
Species: Homo sapiens
Database: Enrichr library Rare Diseases AutoRIF Gene Lists
Set type: genes associated with a disease
Resource: https://amp.pharm.mssm.edu/geneshot/

Genes (103):
- CD27 (CD27 molecule)
- SCT (secretin)
- TLR4 (toll like receptor 4)
- NGF (nerve growth factor)
- IL10 (interleukin 10)
- HP (haptoglobin)
- CD69 (CD69 molecule)
- MPL (MPL proto-oncogene, thrombopoietin receptor)
- MCC (MCC regulator of Wnt signaling pathway)
- CSF3R (colony stimulating factor 3 receptor)
- C3 (complement C3)
- IL17C (interleukin 17C)
- DPT (dermatopontin)
- CD19 (CD19 molecule)
- CA3 (carbonic anhydrase 3)
- SOD1 (superoxide dismutase 1)
- IL4 (interleukin 4)
- SNAP25 (synaptosome associated protein 25)
- RYR2 (ryanodine receptor 2)
- KY (kyphoscoliosis peptidase)
- IL21 (interleukin 21)
- MNT (MAX network transcriptional repressor)
- ERBB2 (erb-b2 receptor tyrosine kinase 2)
- VAMP2 (vesicle associated membrane protein 2)
- CRP (C-reactive protein)
- TGFB1 (transforming growth factor beta 1)
- MPG (N-methylpurine DNA glycosylase)
- TYR (tyrosinase)
- HLA-A (major histocompatibility complex, class I, A)
- CD1A (CD1a molecule)
- GPI (glucose-6-phosphate isomerase)
- CAD (carbamoyl-phosphate synthetase 2, aspartate transcarbamylase, and dihydroorotase)
- CCL3 (C-C motif chemokine ligand 3)
- CD80 (CD80 molecule)
- VAMP3 (vesicle associated membrane protein 3)
- CCR5 (C-C motif chemokine receptor 5)
- CD38 (CD38 molecule)
- PIP (prolactin induced protein)
- MBP (myelin basic protein)
- ITCH (itchy E3 ubiquitin protein ligase)
- CD40 (CD40 molecule)
- MUC1 (mucin 1, cell surface associated)
- BCR (BCR activator of RhoGEF and GTPase)
- CBLIF (cobalamin binding intrinsic factor)
- REN (renin)
- CFP (complement factor properdin)
- RYR1 (ryanodine receptor 1)
- ASL (argininosuccinate lyase)
- HLA-DRB1 (major histocompatibility complex, class II, DR beta 1)
- RYR3 (ryanodine receptor 3)
- FAS (Fas cell surface death receptor)
- OMP (olfactory marker protein)
- APCS (amyloid P component, serum)
- CIC (capicua transcriptional repressor)
- PDF (peptide deformylase, mitochondrial)
- TNF (tumor necrosis factor)
- IL6 (interleukin 6)
- BAD (BCL2 associated agonist of cell death)
- APC (APC regulator of Wnt signaling pathway)
- RHO (rhodopsin)
- CA2 (carbonic anhydrase 2)
- TLE5 (TLE family member 5, transcriptional modulator)
- KIT (KIT proto-oncogene, receptor tyrosine kinase)
- IL13 (interleukin 13)
- CETP (cholesteryl ester transfer protein)
- CD4 (CD4 molecule)
- CD5 (CD5 molecule)
- BDNF (brain derived neurotrophic factor)
- SRI (sorcin)
- CD86 (CD86 molecule)
- TLR9 (toll like receptor 9)
- VAMP7 (vesicle associated membrane protein 7)
- RAN (RAN, member RAS oncogene family)
- MARS1 (methionyl-tRNA synthetase 1)
- TLR2 (toll like receptor 2)
- NPS (neuropeptide S)
- C2 (complement C2)
- NSF (N-ethylmaleimide sensitive factor, vesicle fusing ATPase)
- FOS (Fos proto-oncogene, AP-1 transcription factor subunit)
- CD83 (CD83 molecule)
- AGA (aspartylglucosaminidase)
- CEACAM5 (CEA cell adhesion molecule 5)
- CCR7 (C-C motif chemokine receptor 7)
- CTLA4 (cytotoxic T-lymphocyte associated protein 4)
- SAG (S-antigen visual arrestin)
- POLE (DNA polymerase epsilon, catalytic subunit)
- PALM (paralemmin)
- NNT (nicotinamide nucleotide transhydrogenase)
- CASP3 (caspase 3)
- ICAM1 (intercellular adhesion molecule 1)
- GAL (galanin and GMAP prepropeptide)
- AFP (alpha fetoprotein)
- MAL (mal, T cell differentiation protein (MAL blood group))
- HEXA (hexosaminidase subunit alpha)
- SP4 (Sp4 transcription factor)
- CD34 (CD34 molecule)
- CXCL12 (C-X-C motif chemokine ligand 12)
- FOXP3 (forkhead box P3)
- TAT (tyrosine aminotransferase)
- CD28 (CD28 molecule)
- TG (thyroglobulin)
- CA1 (carbonic anhydrase 1)
- CD14 (CD14 molecule)
